Organism: Homo sapiens
Source: Harmonizome dataset TISSUES Experimental Tissue Protein Expression Evidence Scores
Set type: tissue
Association: protein-tissue associations by integrating evidence from experimental studies
Measurement: association by data aggregation

Genes (50):
- NUCLEOLIN (nucleolin multifunctional protein)
- FUS (FUS DNA/RNA binding protein)
- TOMM20 (translocase of outer mitochondrial membrane 20)
- NPM1 (nucleophosmin 1)
- SRSF6 (serine and arginine rich splicing factor 6)
- TRAP1 (TNF receptor associated protein 1)
- QRICH1 (glutamine rich 1)
- CHAMP1 (chromosome alignment maintaining phosphoprotein 1)
- RAMAC (RNA guanine-7 methyltransferase activating subunit)
- HEXIM1 (HEXIM P-TEFb complex subunit 1)
- FABP5 (fatty acid binding protein 5)
- ALYREF (Aly/REF export factor)
- C1GALT1 (core 1 synthase, glycoprotein-N-acetylgalactosamine 3-beta-galactosyltransferase 1)
- AKAP1 (A-kinase anchoring protein 1)
- TENT4A (terminal nucleotidyltransferase 4A)
- SCEL (sciellin)
- RHCG (Rh family C glycoprotein)
- GTF2I (general transcription factor IIi)
- HSPA9 (heat shock protein family A (Hsp70) member 9)
- PPM1G (protein phosphatase, Mg2+/Mn2+ dependent 1G)
- SERBP1 (SERPINE1 mRNA binding protein 1)
- A2ML1 (alpha-2-macroglobulin like 1)
- SF3A1 (splicing factor 3a subunit 1)
- RPL10 (ribosomal protein L10)
- CDK9 (cyclin dependent kinase 9)
- SCAF8 (SR-related CTD associated factor 8)
- PPP1R8 (protein phosphatase 1 regulatory subunit 8)
- ZC3H18 (zinc finger CCCH-type containing 18)
- HNRNPM (heterogeneous nuclear ribonucleoprotein M)
- HNRNPK (heterogeneous nuclear ribonucleoprotein K)
- CKAP5 (cytoskeleton associated protein 5)
- DSC2 (desmocollin 2)
- COPS5 (COP9 signalosome subunit 5)
- UBTF (upstream binding transcription factor)
- MAP7 (microtubule associated protein 7)
- HNRNPL (heterogeneous nuclear ribonucleoprotein L)
- LYPD3 (LY6/PLAUR domain containing 3)
- H3-3A (H3.3 histone A)
- LMNA (lamin A/C)
- MDM2 (MDM2 proto-oncogene)
- S100A8 (S100 calcium binding protein A8)
- S100A9 (S100 calcium binding protein A9)
- HMGB1 (high mobility group box 1)
- PTPN2 (protein tyrosine phosphatase non-receptor type 2)
- H3-4 (H3.4 histone, cluster member)
- KARS1 (lysyl-tRNA synthetase 1)
- CMTM2 (CKLF like MARVEL transmembrane domain containing 2)
- KRT5 (keratin 5)
- KRT1 (keratin 1)
- BACC1 (BPTF associated chromatin complex component 1)

Gene set: vagina
A canal in a female mammal that leads from the uterus to the external orifice of the genital canal. (BRENDA Tissue and Enzyme Source Ontology, BTO_0000243)
